Kinase: PIP5K1A (phosphatidylinositol-4-phosphate 5-kinase type 1 alpha)
Species: Homo sapiens
Database: KEA3, prePPI library
Content: binding partners predicted by PrePPI

Interacting proteins (79):
- APP (amyloid beta precursor protein)
- ARF1 (ARF GTPase 1)
- ARF5 (ARF GTPase 5)
- ARF6 (ARF GTPase 6)
- BTK (Bruton tyrosine kinase)
- CADPS (calcium dependent secretion activator)
- CASP3 (caspase 3)
- CDK2 (cyclin dependent kinase 2)
- CENPB (centromere protein B)
- CLIC4 (CLIC family member 4)
- CSNK1A1 (casein kinase 1 alpha 1)
- CSNK2A1 (casein kinase 2 alpha 1)
- DCAF5 (DDB1 and CUL4 associated factor 5)
- DRD1 (dopamine receptor D1)
- EP300 (EP300 lysine acetyltransferase)
- FLNC (filamin C)
- FN1 (fibronectin 1)
- GALR2 (galanin receptor 2)
- GFOD1 (Gfo/Idh/MocA-like oxidoreductase domain containing 1)
- GPC3 (glypican 3)
- HECW2 (HECT, C2 and WW domain containing E3 ubiquitin protein ligase 2)
- HTATSF1 (HIV-1 Tat specific factor 1)
- ITGB1BP2 (integrin subunit beta 1 binding protein 2)
- KCTD17 (potassium channel tetramerization domain containing 17)
- MAPK14 (mitogen-activated protein kinase 14)
- MED4 (mediator complex subunit 4)
- MOV10 (Mov10 RNA helicase)
- MYH9 (myosin heavy chain 9)
- NCK1 (NCK adaptor protein 1)
- NCK2 (NCK adaptor protein 2)
- NRP1 (neuropilin 1)
- NRXN3 (neurexin 3)
- NXF1 (nuclear RNA export factor 1)
- PDGFA (platelet derived growth factor subunit A)
- PDGFB (platelet derived growth factor subunit B)
- PELP1 (proline, glutamate and leucine rich protein 1)
- PI4K2A (phosphatidylinositol 4-kinase type 2 alpha)
- PI4KA (phosphatidylinositol 4-kinase alpha)
- PI4KB (phosphatidylinositol 4-kinase beta)
- PIK3C2A (phosphatidylinositol-4-phosphate 3-kinase catalytic subunit type 2 alpha)
- PIK3C2B (phosphatidylinositol-4-phosphate 3-kinase catalytic subunit type 2 beta)
- PIK3C3 (phosphatidylinositol 3-kinase catalytic subunit type 3)
- PIK3CA (phosphatidylinositol-4,5-bisphosphate 3-kinase catalytic subunit alpha)
- PIK3CB (phosphatidylinositol-4,5-bisphosphate 3-kinase catalytic subunit beta)
- PIK3CD (phosphatidylinositol-4,5-bisphosphate 3-kinase catalytic subunit delta)
- PIK3CG (phosphatidylinositol-4,5-bisphosphate 3-kinase catalytic subunit gamma)
- PIK3R1 (phosphoinositide-3-kinase regulatory subunit 1)
- PIKFYVE (phosphoinositide kinase, FYVE-type zinc finger containing)
- PIP4K2A (phosphatidylinositol-5-phosphate 4-kinase type 2 alpha)
- PIP4K2B (phosphatidylinositol-5-phosphate 4-kinase type 2 beta)
- PIP4K2C (phosphatidylinositol-5-phosphate 4-kinase type 2 gamma)
- PIP5K1B (phosphatidylinositol-4-phosphate 5-kinase type 1 beta)
- PIP5K1C (phosphatidylinositol-4-phosphate 5-kinase type 1 gamma)
- PIP5KL1 (phosphatidylinositol-4-phosphate 5-kinase like 1)
- PIPSL (PIP5K1A and PSMD4 like (pseudogene))
- PLCG1 (phospholipase C gamma 1)
- PLD1 (phospholipase D1)
- PLD2 (phospholipase D2)
- PRKCA (protein kinase C alpha)
- PTPN11 (protein tyrosine phosphatase non-receptor type 11)
- RABGGTB (Rab geranylgeranyltransferase subunit beta)
- RAC1 (Rac family small GTPase 1)
- RAD21 (RAD21 cohesin complex component)
- RPL10 (ribosomal protein L10)
- SIRT1 (sirtuin 1)
- SKAP1 (src kinase associated phosphoprotein 1)
- SMG1 (SMG1 nonsense mediated mRNA decay associated PI3K related kinase)
- SMPDL3B (sphingomyelin phosphodiesterase acid like 3B)
- SPOPL (speckle type BTB/POZ protein like)
- STAG2 (STAG2 cohesin complex component)
- TEC (tec protein tyrosine kinase)
- TGFBR3 (transforming growth factor beta receptor 3)
- TRIM41 (tripartite motif containing 41)
- VAV2 (vav guanine nucleotide exchange factor 2)
- VAV3 (vav guanine nucleotide exchange factor 3)
- YWHAB (tyrosine 3-monooxygenase/tryptophan 5-monooxygenase activation protein beta)
- YWHAE (tyrosine 3-monooxygenase/tryptophan 5-monooxygenase activation protein epsilon)
- YWHAQ (tyrosine 3-monooxygenase/tryptophan 5-monooxygenase activation protein theta)
- YWHAZ (tyrosine 3-monooxygenase/tryptophan 5-monooxygenase activation protein zeta)
